multiple congenital anomalies-hypotonia-seizures syndrome 4
Mus musculus, Alliance of Genome Resources disease annotations

A multiple congenital anomalies-hypotonia-seizures syndrome characterized by onset in the first months of life of refractory seizures and severe global developmental delay that has material basis in homozygous or compound heterozygous mutation in the PIGQ gene on chromosome 16p13.3.

Identifier: DOID:0112213
Synonyms: DEE77; developmental and epileptic encephalopathy 77; early infantile epileptic encephalopathy 77; EIEE77; glycosylphosphatidylinositol biosynthesis defect 19; GPIBD19
Parent terms: is a early infantile epileptic encephalopathy; is a autosomal recessive disease; is a multiple congenital anomalies-hypotonia-seizures syndrome; is a developmental and epileptic encephalopathy; is a Glycosylphosphatidylinositol Deficiency
Evidence codes: IEA electronic annotation

Associated genes (1):
- Pigq (phosphatidylinositol glycan anchor biosynthesis, class Q): implicated via orthology, IEA based on PIGQ (Hsa)
